Organism: Mus musculus
Source: miEAA, miRWalk Diseases mature

microRNAs (15):
- mmu-miR-10b-5p
- mmu-miR-125b-5p
- mmu-miR-126a-3p
- mmu-miR-141-3p
- mmu-miR-155-5p
- mmu-miR-200a-3p
- mmu-miR-200b-3p
- mmu-miR-200c-3p
- mmu-miR-203-3p
- mmu-miR-204-5p
- mmu-miR-21a-5p
- mmu-miR-23b-3p
- mmu-miR-324-5p
- mmu-miR-326-3p
- mmu-miR-429-3p

microRNA set: Neoplasm Metastasis
